Gene list: response to organophosphorus
Species: Homo sapiens
Database: Harmonizome dataset GO Biological Process Annotations 2015
Description: Any process that results in a change in state or activity of a cell or an organism (in terms of movement, secretion, enzyme production, gene expression, etc.) as a result of an organophosphorus stimulus. Organophosphorus is a compound containing phosphorus bound to an organic molecule; several organophosphorus compounds are used as insecticides, and they are highly toxic cholinesterase inhibitors. (Gene Ontology, GO_0046683)
Link: http://amigo.geneontology.org/amigo/term/GO:0046683
Set type: biological process

Genes (119):
AANAT, ADIPOQ, AGXT, AKAP6, AKAP9, AKR1C1, ALDH3A1, APEX1, AQP1, AQP8, AQP9, AREG, ASS1, BCKDHB, BIRC2, BRAF, BSG, CARM1, CASP1, CCL2, CDO1, CFTR, CITED1, CNGA3, COL1A1,
CPS1, CREM, CRHBP, CYP11A1, CYP17A1, DGKQ, DMTN, DUOX1, DUOX2, DUSP1, EGR1, EGR2, EGR3, EGR4, FOS, FOSB, FOSL1, FOSL2, GPD1, HCN1, HCN2, HCN3, HCN4, HSP90B1, IGFBP5,
IL1B, INPP5K, ITPR2, JUN, JUNB, JUND, KCNE1, KCNJ11, KCNQ1, MMP19, NDUFS4, NOX4, OXT, P2RX1, P2RX2, P2RX3, P2RX4, P2RX7, P2RY11, PANX1, PAX4, PDE2A, PDE3A, PDXP, PER1,
PFKFB1, PKLR, PLA2G5, PLAT, PPARGC1B, PTEN, PTGS2, PTK2B, PTPRN, RAP1A, RAP1B, RAPGEF1, RAPGEF2, RAPGEF3, RELA, REN, RFC3, RYR3, SDC1, SELL, SFTPC, SLC26A3, SLC26A6, SLC5A5, SLC6A3,
SLC6A4, SLC8A3, SOD1, SPARC, SPHK1, SREBF1, SSH1, STAR, STAT1, STC1, TEK, THBD, TRIM16, TRPC3, TRPV1, TYMS, VGF, WNT10B, WT1
